# organelle organization (GO:0006996)

Organism: Mus musculus
Source: miEAA, GO Annotations indirect mature

microRNAs (38):
mmu-let-7a-5p mmu-let-7b-5p mmu-let-7c-5p mmu-let-7d-5p mmu-let-7e-5p mmu-let-7f-5p mmu-let-7g-5p mmu-let-7i-5p mmu-miR-149-5p mmu-miR-15a-5p mmu-miR-181a-5p mmu-miR-181b-5p mmu-miR-181c-5p mmu-miR-181d-5p mmu-miR-185-5p mmu-miR-1897-5p mmu-miR-190a-5p mmu-miR-1961 mmu-miR-19b-3p mmu-miR-24-3p mmu-miR-301b-3p mmu-miR-3057-5p mmu-miR-3065-5p mmu-miR-30e-5p mmu-miR-344d-3p
mmu-miR-344e-3p mmu-miR-3473a mmu-miR-3473c mmu-miR-369-3p mmu-miR-374b-5p mmu-miR-384-3p mmu-miR-410-3p mmu-miR-664-3p mmu-miR-669b-5p mmu-miR-687 mmu-miR-7b-5p mmu-miR-882 mmu-miR-98-5p
